# MP:0008082 increased single-positive T cell number

Organism: Mus musculus
Source: Enrichr library MGI Mammalian Phenotype 2017
Set type: genes associated with a phenotype

Genes (28):
Abl1, Arid5b, Asxl1, Atm, Ccr7, Cdk6, Col10a1, Diaph1, Dock10, Dock2, Gnai2, Il2, Il6st, Jak3, Lck, Nfkbia, Npy1r, Pax5, Ptprc, Rasgrp1, Sgpl1, Spns2, Stk4, Tcf3, Tcrb,
Tnfsf13b, Twsg1, Zeb1
